Organism: Homo sapiens
Source: Enrichr library Rummagene signatures
Set type: gene sets mined from supplementary tables of open-access papers
Resource: https://rummagene.com/

Labelled down (249):
SLC25A48, PLEKHM1, FLNA, NRCAM, SKA3, FAM107B, TGFB2, EGLN3, NTN4, FLII, MAPRE2, CAVIN1, ZNF618, ACTA2, TCOF1, DHCR24, PLK1, CRIM1, OTOR, PTPN14, HNRNPAB, APOBEC3G, H2AX, NOLC1, ACOT7,
HSD17B1, SYDE2, PREX1, FRMD3, LYPD6, PRAF2, RASSF5, FBXL18, GLDC, NDC1, CDK6, EPB41L4A, L1CAM, PKP2, AOPEP, RASL10B, JDP2, SEMA7A, PPAN, PPAN-P2RY11, IVL, HCFC1R1, HMCN1, PSG7, ID1,
TGFBR3, APOBEC3D, KCNK5, LYPD6B, TMEM139, ABLIM3, CBLN2, HLF, MAP3K14, NRM, PSG9, HIRIP3, TGM1, ZFP36L2, LHFPL6, TMEM238, BFSP1, ANXA3, SLC43A3, PCDH7, VTCN1, RASL11A, PSG3, WWC1, GLIS2,
PRSS12, TIMM8A, UNC13D, EIF2S3, VEPH1, PSG4, TRAM2, TEAD1, RUMY2, PSAT1, NOB1, KIFC3, EGFR, XKR7, FERMT1, PSG1, MYO1B, C1QTNF6, PLCE1, L3MBTL3, SLC35C1, RADX, SAMD4A, TCF4, COL12A1,
KHK, CITED4, MYL9, SPRY2, EHD1, CACNG4, FJX1, SULF1, ACSS1, FXYD5, PLXNA1, APOBEC3F, TNNI1, UTP4, CCDC86, DAPK2, FOLR1, ALDH3B1, TNS1, MAP6D1, AMOTL1, EFNA5, EPB41L2, USP2, INO80C,
CD24, DIO1, FGFR2, ADPRH, POLR1G, SNX8, TEAD4, FMOD, SLC7A6, RUSC2, TCF7L1, CIT, ACKR2, GOLGA7B, SYNPO, PSG8, EFNB2, LAMB1, ACTB, APOBEC3H, CFL2, TENM3, LRRN1, ARL4D, FAT2,
KCNF1, KRT80, LATS2, APOBEC3B, ASAP1, NCAPD2, SCIN, DSTN, DAB2, EFEMP1, EIF2S3B, MAP2, LRRC42, RCAN1, KCNH7, RUMY4, TNFSF15, RUMY3, PDS5B, SHF, RUMY1, MYBL2, PPARGC1B, CCN1, UBASH3B,
HOXB7, HSPB8, CKAP2L, MTHFD1L, UPK3B, UBL3, CEACAM7, DSCAML1, LGI2, JPH1, SYBU, NT5DC2, GBP2, DIAPH3, GBP1, METRNL, SPTSSB, FAT1, S100A10, PCDH9, AMOTL2, MB21D2, RND3, FAM20C, TNFRSF12A,
NEDD9, NPR3, SLC6A14, GMDS, TSLIG3A, DENND2B, IGSF5, KIF5C, DCDC2, TNS3, IL1R1, ATF5, STC2, CLSPN, IGDCC3, GRAMD2A, CEACAM5, GBP3, KIRREL1, PCP4, PPARGC1A, AJUBA, CEACAM6, CEACAM1, OLR1,
TYMS, ID3, CCDC80, TRIM29, DLX3, RAB19, DNAJB5, NCKAP5L, HEG1, PSG6, CDC42EP3, MTFR2, CLCN4, MOB3B, KLHDC7A, ANXA1, SGCB, FREM2, RASL11B, UXS1, LIPH, FOXM1, PTGER3, STK32B

Set: PMC7359337-41598 2020 68141 MOESM6 ESM.xlsx-down-Supplementary Table S5
Study: PMC7359337
